Organism: Homo sapiens
Source: Enrichr library GTEx Tissues V8 2023
Set type: genes expressed above or below average in a tissue or tissue sample
Resource: https://gtexportal.org/home/

Up-regulated or higher (100):
E2F5, CD19, TP53INP1, CXCR4, ZNF80, TTC13, MADCAM1, KLRB1, PHOX2B, BANK1, SHISA3, DEFB105B, IL24, CD6, TRAT1, UTS2B, CCL21, ANKRD49, FCRL2, PLXDC1, AIM2, TSPAN11, CCR9, PYHIN1, CABP4,
DGKA, GPR152, BTN3A1, FAM177B, OR5D14, DDX11, MUSK, CASP8, HLA-DOB, OR13A1, IL2, IRF3, NPIPB4, PDE7A, ARL17B, SLFN14, ENTPD4, SP140L, DEFA6, OFD1, ZNF266, TMEM156, SLC25A53, TRAF5, ZBTB25,
DEFA5, PLET1, MBOAT4, OR56B2, DEFB107B, TMC8, BLK, CACNA1F, CD40LG, TNFRSF13C, GFI1, SIRPG, CCL19, NKX2-3, IL2RA, SP140, ADAM28, SAP25, ZNF860, KLHL6, GPR174, KLRC4, ERAP2, PLEKHG7, ZNF253,
ICOS, OR56B1, SCML4, UBASH3A, CLEC2D, HELB, TIGIT, NLRC3, ADAMDEC1, OR52N4, C17orf67, ZNF92, CTLA4, GPR171, CD96, GSAP, IL7R, ITK, NPIPB12, SUMO4, ANKRD44, ZNF107, ANXA2R, FCRL1, ZNF831

Gene list: Small Intestine - Terminal Ileum Male 70-79
